# regulation of anoikis

Organism: Homo sapiens
Source: Harmonizome dataset GO Biological Process Annotations 2023
Set type: biological process
Association: gene-biological process associations from curated gene annotations
Measurement: association by literature curation

Any process that modulates the frequency, rate or extent of anoikis. (Gene Ontology, GO_2000209)

Genes (22):
ZNF304, PTRH2, SRC, ITGB1, BRMS1, TLE5, CAV1, PDK4, CEACAM5, SNAI2, PTK2, PIK3CA, CEACAM6, TLE1, MYBBP1A, PIK3R3, SIK1, NOTCH1, ITGA5, MCL1, BCL2, ANKRD13C

Link: http://amigo.geneontology.org/amigo/term/GO_2000209
